# Basal metabolic rate 23105 raw

Organism: Homo sapiens
Source: Enrichr library UK Biobank GWAS v1
Set type: genes mapped to variants associated with a trait
Resource: https://www.ukbiobank.ac.uk/tag/gwas/

Genes (833):
AACS, AAK1, ABCB7, ABCC9, ABHD15, ABHD17C, ACAN, ACOXL, ACSL6, ACSS2, ACVR2B, ADAM28, ADAMTS10, ADAMTS17, ADAMTS19, ADCY6, ADCY9, ADGRG6, ADGRL3, AFF3, AGAP1, AGBL4, AHCY, AIFM1, AK5,
AKAP13, AKAP6, AKAP7, AKAP9, AKR1C1, ALKAL2, ALS2CL, AMIGO2, ANAPC10, ANAPC4, ANKRD11, ANKRD26, ANKRD31, ANKRD6, ANO1, AOPEP, AP3B1, AP3D1, APC, ARHGAP15, ARHGAP21, ARHGAP24, ARHGAP26, ARHGEF12, ARHGEF26,
ARID1B, ARID3B, ARID4B, ARID5B, ARL15, ARRDC5, ARSJ, ASCC3, ASXL2, ASXL3, ATAD5, ATP2B1, ATRX, AUTS2, AXIN2, BABAM2, BAIAP2, BAK1, BANK1, BANP, BAZ1A, BBS9, BCKDHB, BCL11B, BCL2,
BCL6, BCL7A, BDNF, BHLHE22, BICD2, BIN1, BLK, BMP2, BMP6, BNC2, BOK, BPNT2, BPTF, BRINP3, BRWD3, BSN, C12orf42, C14orf39, C17orf67, C2CD4A, C2orf69, CABLES1, CACNA1D, CACNB2, CACUL1,
CADM2, CADPS, CADPS2, CALCR, CALN1, CAMK2N2, CAMKMT, CAMTA1, CAND2, CARINH, CARMIL1, CASK, CAST, CASZ1, CBLN4, CBX1, CBX8, CCDC66, CCDC91, CCN3, CCND1, CCND2, CCND3, CCNE1, CCSER1,
CD34, CDC16, CDC25A, CDH11, CDH20, CDK2, CDK6, CDK8, CELF4, CENPW, CEP120, CFAP299, CFAP61, CGGBP1, CHCHD7, CHFR, CHIC1, CHRDL1, CHSY3, CHURC1-FNTB, CIAO3, CIMIP6, CIT, CITED2, CLASP2,
CLXN, CMIP, CNBD2, CNNM2, CNOT4, COL14A1, COL6A1, COLGALT2, COP1, COX6A1, COX7A2L, COX7C, CPEB4, CPNE4, CPS1, CREB5, CRIM1, CRIP1, CRTAC1, CRTC1, CSHL1, CSMD2, CSTF2T, CTBP2, CTCF,
CTIF, CTNNAL1, CUL3, CWH43, CXorf66, CXXC5, CYBRD1, CYP17A1, CYP19A1, CYSLTR1, CYTH1, DAB2, DACH2, DAGLB, DAP3, DAXX, DCAF8L2, DCST2, DCUN1D4, DDAH1, DDC, DDIT4L, DDR1, DDX27, DDX6,
DEFB112, DELEC1, DGKH, DICER1, DIDO1, DIPK1A, DIPK2B, DIRC3, DIS3L2, DLC1, DLEU7, DLG5, DLK1, DMD, DMP1, DNA2, DNAH14, DNAJB4, DNM3, DNMT1, DNMT3A, DOCK5, DOCK9, DOK7, DOT1L,
DRAM1, DTL, DYM, E2F1, E2F7, ECE1, EDNRB, EFCAB8, EFEMP1, EFNA5, EHBP1, EIF2AK3, ELAVL2, ELAVL4, ELF4, EMC3, ENTPD6, EP400P1, EPAS1, EPB41L4B, ERBB4, ERI1, ESR1, ETS2, ETV6,
EXOSC10, EXOSC5, EXOSC9, EZH2, FAF1, FAIM2, FAM114A2, FAM220A, FANCL, FBXO27, FBXO4, FBXW11, FBXW2, FBXW7, FBXW8, FEZF1, FGD5, FGF16, FGF18, FGFRL1, FHIP1A, FHIT, FILIP1, FIP1L1, FNDC3B,
FOXF1, FOXK2, FOXO3, FRS2, FRYL, FTO, FUBP1, FUBP3, GALR1, GCKR, GCNT4, GDF5, GDNF, GFPT2, GFRA3, GHR, GIGYF2, GINS1, GIPR, GJC3, GMDS, GNA12, GNAS, GNAT2, GNGT1,
GNPDA2, GOLGA3, GOLM2, GP2, GPC3, GPC5, GPC6, GPR139, GPR156, GPR19, GPR26, GPRC5B, GRIA1, GRID1, GRM4, GRP, GSDMC, GTF2I, GTF3A, GYPA, H2BC6, HAPSTR1, HDAC9, HECTD4, HEXIM1,
HEXIM2, HEY2, HEYL, HHIP, HINT1, HIVEP1, HIVEP3, HLA-A, HLA-B, HLA-C, HLA-DOB, HLA-DQB1, HLA-DRB1, HMCES, HMGA2, HNF4G, HOMEZ, HOXD12, HPCAL1, HPRT1, HS6ST3, HSD17B12, HSPA5, HUWE1, ID4,
IER3, IGF1R, IGF2, IGF2BP1, IGF2BP2, IGF2BP3, IGFBP4, IL13RA1, IL27, ILF3, ILRUN, INKA2, INS-IGF2, INSR, INTS7, INVS, IPO9, IPPK, IRS1, IRX1, ISCA1, ISL1, IST1, ITCH, ITGB8,
ITIH3, ITM2A, ITPK1, ITSN2, JAZF1, KANSL1, KAT2B, KCNA4, KCNB2, KCNE4, KCNH2, KCNJ15, KCNJ2, KCNK3, KCNN2, KCNQ1, KCTD15, KCTD18, KDM1A, KDM2A, KDM3B, KIAA1614, KIF1A, KIT, KLF16,
KLF3, KLF7, KLHL20, KLHL24, KLHL25, KLHL29, KLRG1, KNTC1, KRTAP4-16, KRTAP4-9, L3MBTL3, LAMA3, LAMC1, LCORL, LHX3, LILRB5, LIN28B, LINC02875, LINC02912, LINGO2, LMO1, LMO3, LMOD1, LMX1B, LRFN2,
LRFN5, LRP1B, LRRC53, LRRC9, LTBP1, LUZP1, LYZL4, MACF1, MACROD2, MAD1L1, MAFB, MAGEE1, MAP2K5, MAP2K6, MAP2K7, MAP7D1, MAPKBP1, MARK3, MBNL1, MC4R, MCL1, MCPH1, MDGA2, MED13L, MED9,
MEF2C, MEGF11, MEIOC, METTL15, METTL21A, MGA, MGMT, MKX, MLIP, MLLT10, MLXIP, MLXIPL, MMP16, MPHOSPH6, MPPED2, MROH8, MRPL43, MRPS31, MSMP, MSRB3, MST1R, MSTO1, MTMR11, MTMR3, MTOR,
MUC22, MVK, MYCN, MYT1L, NADK, NAV1, NCOA3, NCOR2, NDRG3, NECTIN2, NEDD1, NEDD4, NEGR1, NF1, NFATC4, NFE2L3, NFIC, NFIL3, NIPBL, NOA1, NOC3L, NOTCH4, NOX4, NPR3, NR2F1,
NREP, NRXN3, NSUN3, NTAN1, NTNG1, NTRK2, NUCKS1, NUCLEOLIN, NUDT6, NUP155, NUP160, NUPR1, ODF2L, OLFM1, OLFM4, OPRM1, OR12D2, OTOL1, OTUD4, OXCT1, P2RY10, P4HA2, PA2G4, PABPC4L, PABPN1,
PAH, PAM, PAPPA, PAPPA2, PARD3, PARD3B, PARK7, PARP12, PATJ, PBDC1, PBX4, PCBP1, PCDH17, PCDH18, PCDH7, PCDH9, PCSK1, PCSK1N, PCSK2, PCSK5, PDCD6, PDE11A, PDE1A, PDE2A, PDE3B,
PDIA3, PDIA4, PDIK1L, PDXDC1, PDZRN4, PELI3, PEX2, PGP, PHC2, PHC3, PHKA1, PIEZO1, PIK3R1, PINX1, PIP4K2B, PIP5K1B, PITPNM2, PITX1, PKHD1, PLAG1, PLCL1, PLEC, PLEKHA1, PLPP3, PMFBP1,
PNPLA1, POC5, POLG, POM121C, POMC, POU3F4, POU5F1B, PPA2, PPARD, PPIL6, PPL, PPP1CB, PPP1CC, PPP6R3, PRIM1, PRKD1, PRKG1, PRKG2, PRORP, PRPH2, PRR13, PRRC2A, PRSS16, PRTFDC1, PSD4,
PSMD7, PTBP2, PTCH1, PTEN, PTGFR, PTOV1, PTP4A2, PTPN13, PTPN14, PTPRD, PXMP4, QKI, QRICH1, RAB11FIP4, RAB27B, RAB28, RABEP1, RAD51B, RAD52, RAD54L2, RALGAPA1, RALYL, RAP2C, RAPGEF6, RARB,
RASGEF1B, RASGRF1, RAVER2, RBM19, RBM26, RBMS3, RELN, REST, RNF144B, RNF169, RPL6, RPN2, RPP21, RPS6KA5, RPS6KA6, RPTOR, RRAS2, RRH, RSU1, RTN4, RTN4RL1, S100PBP, SART1, SATB2, SBF2,
SBK2, SCAND1, SCGN, SCMH1, SCN4A, SCRIB, SEC16B, SELENOP, SEMA3F, SENP6, SERPINA1, SETD5, SETDB1, SF3A3, SFMBT1, SH2B3, SH3BGRL, SHROOM4, SHTN1, SIX1, SKAP1, SKI, SKP2, SLA2, SLBP,
SLC12A2, SLC16A2, SLC22A2, SLC22A3, SLC25A16, SLC25A37, SLC2A2, SLC35D2, SLC35E2A, SLC38A2, SLC38A9, SLC39A11, SLC44A2, SLC44A4, SLC6A4, SLC7A1, SLCO1A2, SLF2, SLIT3, SMAD3, SMARCA1, SMCHD1, SMCO3, SMOC1, SMPD3,
SNAP47, SNU13, SNX11, SOCS2, SORCS3, SOX5, SPAG17, SPAG6, SPATA17, SPC25, SPG7, SPIDR, SPIN1, SPOCD1, SPRED1, SPRY4, SPTBN2, SPTY2D1, SREBF2, SRPX, SS18, SSBP2, SSBP3, ST3GAL1, STC2,
STEEP1, STK39, STX1B, STXBP6, SUFU, SUPT3H, SYNGR1, SYTL4, TAOK2, TARS1, TASOR, TBC1D21, TBX22, TBX3, TCEAL4, TCF4, TCF7L2, TDRD1, TENT4A, TENT5A, TET2, TEX10, TFAP2B, TGFB2, TIAM2,
TLCD3B, TLK1, TMEM160, TMEM161B, TMEM18, TMEM263, TNKS, TNRC6A, TNRC6B, TOX4, TP53, TPST1, TRAF3, TRIB1, TRIM13, TRIM26, TRIM27, TRIM39, TRIP12, TRPS1, TSEN15, TSPAN4, TSPAN9, TTC1, TTC28,
TUBG2, UBE2E3, UBE3D, UBN1, UBXN7, ULK4, UNC79, UNCX, UPK3B, USP11, VAMP5, VGLL4, VIRMA, VRK2, WASHC3, WDR26, WDR35, WNK1, WNT4, WNT5A, WNT7A, XPO4, XRN2, XXYLT1, YTHDF3,
YWHAB, YWHAQ, ZBED6, ZBTB24, ZBTB26, ZBTB38, ZBTB7B, ZC3H4, ZCCHC24, ZCCHC4, ZDHHC15, ZEB2, ZFAT, ZFHX3, ZFHX4, ZFP64, ZFYVE1, ZIC3, ZNF143, ZNF169, ZNF23, ZNF322, ZNF341, ZNF346, ZNF423,
ZNF462, ZNF503, ZNF628, ZNF638, ZNF800, ZRANB1, ZSCAN9, ZSWIM6
